microRNA set: Metabolic Diseases
Species: Homo sapiens
Database: miEAA, miRWalk Diseases mature

microRNAs (5):
hsa-miR-122-5p, hsa-miR-21-5p, hsa-miR-22-3p, hsa-miR-34a-5p, hsa-miR-637
